Pathway: oleate biosynthesis
Species: Saccharomyces cerevisiae
Database: YeastCyc, ConsensusPathDB

Genes (1):
OLE1
